Organism: Homo sapiens
Source: Enrichr library CCLE Proteomics 2020
Set type: proteins with high abundance in a cell line or tissue by mass spectrometry
Resource: https://portals.broadinstitute.org/ccle

Genes (1661):
AAAS, AACS, AASDH, ABCA1, ABCA13, ABCB10, ABCB7, ABCB8, ABCE1, ABCF3, ABHD14B, ABHD17B, ABRAXAS2, ACACA, ACACB, ACAP1, ACAP2, ACAT2, ACLY, ACOX3, ACSF3, ACSS2, ACTR10, ACTR1B, ACTR2,
ACTR3, ACTR3B, ACTR6, ACTR8, ADA2, ADAP1, ADCY9, ADIPOR2, ADK, ADPGK, ADSL, AFG1L, AFG3L2, AGL, AGO1, AGO4, AGPAT3, AGTRAP, AHSA1, AIF1, AIFM2, AIMP2, AIRIM, AK6, AKAP17A,
AKR7A2, AKT1, AKT2, ALAD, ALDH16A1, ALDH3B1, ALG1, ALG11, ALG5, ALG8, ALOX5, ALOX5AP, AMMECR1, AMZ2, ANAPC1, ANAPC2, ANAPC4, ANAPC5, ANKK1, ANKRD27, ANKRD44, ANP32B, ANXA13, ANXA7, AOAH,
AP1B1, AP1G1, AP1G2, AP1M1, AP2A1, AP2M1, AP2S1, AP3B1, AP3D1, AP3M1, AP3M2, AP4E1, AP4S1, AP5B1, AP5S1, APEH, APEX1, APEX2, API5, APOBR, APOC1, APOC2, APPBP2, AQR, ARAF,
ARAP1, ARF3, ARFGEF1, ARHGAP15, ARHGAP26, ARHGAP4, ARHGAP45, ARHGAP6, ARHGAP9, ARHGEF1, ARHGEF18, ARHGEF2, ARHGEF28, ARHGEF38, ARHGEF40, ARHGEF6, ARID4A, ARIH2, ARL8B, ARLN, ARMC1, ARMC8, ARPC1B, ARPC2, ARPC3,
ARPC4, ARPC5, ARSB, ARSI, ASAP1, ASCC1, ASCC3, ASRGL1, ATF7IP2, ATG14, ATG2B, ATG3, ATG4B, ATG7, ATL2, ATM, ATP11A, ATP11B, ATP13A1, ATP13A3, ATP23, ATP2C1, ATP5F1C, ATP5MF-PTCD1, ATP5MJ,
ATP5MK, ATP5PB, ATP6V0A2, ATP6V1A, ATP6V1C1, ATP6V1C2, ATP6V1D, ATP6V1G2, ATP6V1H, ATP9B, ATXN10, AVL9, AZU1, B3GALT6, BABAM2, BAX, BAZ1A, BCAN, BCL2, BCR, BCS1L, BID, BIN2, BIRC6, BLMH,
BLTP2, BLVRA, BNIP2, BRAF, BRDT, BRMS1, BROX, BST1, BTAF1, BTRC, BZW1, BZW2, C16orf54, C16orf86, C2, C22orf39, C2orf76, C6orf47, CA2, CAB39, CAD, CAMK1, CAMK2B, CAND1, CAPG,
CAPN1, CAPN7, CARD6, CARD9, CARM1, CARNMT1, CARS2, CASP2, CASP8, CASP9, CAT, CCDC18, CCDC22, CCDC32, CCDC69, CCDC93, CCL5, CCNA1, CCNA2, CCNB2, CCNC, CCNL1, CCNT2, CCT8, CCZ1,
CD180, CD37, CD53, CD74, CD83, CD84, CD86, CDC123, CDC16, CDC23, CDCA7, CDH24, CDIPT, CDK1, CDK19, CDK3, CDK4, CDK6, CDK7, CDK8, CDK9, CEBPA, CENPM, CEP120, CEP162,
CEP295, CERS6, CES1, CFAP20, CFD, CHD1L, CHD3, CHD4, CHD5, CHEK1, CHI3L1, CHID1, CHKB, CHML, CHMP1B, CHMP2A, CHMP3, CHPF2, CHSY3, CHUK, CIAO2A, CIP2A, CKAP5, CLASP1, CLASP2,
CLCN6, CLCN7, CLEC11A, CLK3, CLK4, CLN3, CNIH4, CNOT1, CNOT10, CNOT6, CNOT8, COASY, COBL, COG1, COG4, COG5, COG6, COG7, COG8, COMMD2, COMMD5, COMMD7, COPA, COPB1, COPB2,
COPG1, COPG2, COPS2, COPS7B, COPZ1, COQ5, COX14, COX18, CPNE2, CPNE8, CPPED1, CPSF1, CPSF3, CRADD, CRNKL1, CRYBB1, CSE1L, CSK, CSNK1A1, CSNK1E, CSNK1G3, CSNK2A1, CSNK2A2, CST7, CSTF3,
CTDP1, CTDSP1, CTPS1, CTPS2, CTR9, CTSG, CTU1, CUL1, CUL2, CUL3, CUL4A, CUL4B, CUL5, CUL9, CWC22, CXCR4, CXorf38, CXXC1, CYB5R4, CYBA, CYBB, CYBC1, CYFIP1, CYFIP2, CYP20A1,
CYP51A1, CYRIA, CYRIB, CYTH1, DAD1, DAGLB, DAPP1, DARS1, DARS2, DBI, DCAF11, DCAF15, DCK, DCLK2, DCLK3, DCP2, DCPH1, DCUN1D1, DCUN1D5, DDB1, DDHD2, DDOST, DDX18, DDX20, DDX21,
DDX25, DDX28, DDX39A, DDX39B, DDX49, DDX50, DDX55, DEF6, DENND10, DENND1C, DENND3, DENND4A, DERA, DGKZ, DHCR24, DHCR7, DHDDS, DHRS13, DHX15, DHX30, DHX34, DHX36, DHX38, DHX40, DHX8,
DHX9, DIAPH1, DIAPH2, DICER1, DIMT1, DIP2B, DIRAS2, DIS3, DKC1, DMAC1, DMAP1, DNAAF5, DNAJA4, DNAJB12, DNAJC13, DNAL4, DNHD1, DNM1L, DNMT1, DOCK10, DOCK11, DOCK2, DOCK5, DOCK8, DOK2,
DOP1B, DPM1, DPM3, DPP3, DPP7, DPP9, DPYSL5, DRG1, DRG2, DXO, DYM, DYNC1H1, DYRK1A, EAF2, ECPAS, EDEM3, EED, EEF1G, EEF2, EEFSEC, EEIG2, EIF2A, EIF2B1, EIF2B5, EIF2S3,
EIF3A, EIF3B, EIF3C, EIF3D, EIF3E, EIF3H, EIF3L, EIF3M, EIF4A1, EIF4A2, EIF4E2, EIF5B, ELANE, ELMO1, ELMO2, ELP1, ELP2, ELP3, ELP4, ELP6, EMC1, EMILIN2, EML2, EML3, ENGASE,
ENOSF1, ENTPD4, EPRS1, ERCC2, ERCC3, ERLIN1, ERLIN2, ESYT1, ESYT2, ETF1, EVC2, EVI2B, EXO1, EXOC2, EXOC3, EXOC4, EXOSC9, EXT1, F13A1, F8A1, FAAH, FABP4, FADD, FADS1, FADS2,
FAF1, FAM107B, FAM120A, FAM241A, FANCD2, FANCI, FAR1, FARSA, FASN, FASTKD1, FAT3, FBXL12, FBXL20, FBXL6, FBXO22, FBXO4, FBXO7, FBXW11, FBXW9, FCER1G, FCGR2A, FDFT1, FDPS, FES, FGD5,
FHIT, FIBP, FIRRM, FLT3, FLT4, FMNL1, FN3KRP, FNBP1, FNTA, FNTB, FRY, FRYL, FUCA1, FUNDC2, FUT4, GABARAPL1, GABARAPL2, GAK, GAL3ST1, GALK2, GALT, GANAB, GBA2, GBE1, GCHFR,
GCN1, GDI2, GDPGP1, GEMIN4, GET4, GFI1, GFOD2, GFUS, GGA2, GGPS1, GGT1, GHDC, GHITM, GLIPR2, GLMN, GMIP, GNA13, GNAI2, GNAI3, GNE, GNG5, GNPAT, GOLGA8H, GOLGA8O, GOLGA8Q,
GPAT4, GPCPD1, GPD1L, GPI, GPR108, GPRIN3, GPS1, GRAMD1C, GRAMD4, GRK2, GSK3B, GSTCD, GTF2H3, GTF2H4, GTF3C1, GTPBP1, GTPBP2, GTPBP6, GTPBP8, GUSB, GYS1, H1-5, H2AZ2, H3C1, H4C1,
H6PD, HADHA, HAT1, HAUS2, HAUS5, HBA1, HCK, HDAC1, HDAC4, HDAC6, HDHD2, HEATR1, HEATR3, HEATR5B, HEATR6, HERC2, HERC4, HHEX, HIRA, HK1, HK2, HK3, HLA-B, HLA-DMA, HLA-DPA1,
HLA-DPB1, HLA-DRA, HLA-DRB1, HLA-DRB3, HMGB1, HMGB2, HMGCS1, HP, HP1BP3, HPN, HPS1, HPS5, HSD11B2, HSD17B11, HSD17B12, HSD17B4, HSD17B7, HSH2D, HSP90AA1, HSP90AA4P, HSP90AB1, HSPA8, HSPB6, HTT, HUWE1,
HVCN1, HYLS1, IARS1, ICAM3, ICE1, IDI1, IFT25, IKBKB, IL17RA, IMP3, IMPA2, IMPACT, INPP4A, INPP5B, INTS1, INTS10, INTS11, INTS15, INTS2, INTS3, INTS4, INTS5, INTS6, INTS7, INTS8,
INTS9, IPO11, IPO13, IPO4, IPO5, IPO7, IPO8, IQGAP1, IRAG2, IRAK3, IREB2, IRF5, IRF8, ITGA4, ITGA7, ITGAL, ITGAX, ITGB2, ITPR1, ITPRIPL2, JAK2, JARID2, JPH2, KAT8, KBTBD11,
KCNAB2, KDM1A, KDM1B, KDM2B, KDM3A, KDM4A, KDM5A, KDM6A, KIAA0930, KIAA2013, KIF15, KIF16B, KIF2A, KIFC3, KIT, KLHDC2, KLHDC4, KLHDC7B, KLHL11, KMT5C, KNTC1, KPNB1, KRIT1, KSR2, KYAT1,
KYAT3, LACTB, LACTB2, LAIR1, LANCL2, LAPTM5, LARP1, LARP7, LARS1, LARS2, LCP1, LCP2, LDHA, LETMD1, LGALS9, LILRB4, LIMD2, LMAN2, LMBRD2, LONP1, LPCAT3, LPIN2, LRMDA, LRPPRC, LRRC14,
LRRC40, LRRC58, LRRC8C, LSP1, LTA4H, LTN1, LYN, LYZ, LZTR1, MACROH2A1, MAD2L1, MAEA, MAGOHB, MAGT1, MAIP1, MAN2B2, MAN2C1, MANBA, MANSC1, MAP2K7, MAP3K4, MAP4K1, MAP4K2, MAP4K3, MAPK1,
MAPK10, MAPK14, MAPK9, MAPKAPK2, MAPKAPK3, MAPRE2, MARK1, MAST2, MAT2A, MATK, MAU2, MCM2, MCM3, MCM4, MCM5, MCM6, MCM7, MCM8, MCRS1, MCU, MCUB, MDH1, MDN1, ME2, MED12,
MED14, MED16, MED18, MED23, MED24, MEMO1, MEN1, METTL13, METTL6, MFN2, MFSD1, MGAT2, MGLL, MGST3, MIA2, MIB2, MICAL1, MICU1, MICU2, MIEF1, MIF4GD, MILR1, MIOS, MITD1, MKNK1,
MLH1, MLKL, MNDA, MOB1B, MOGS, MON1B, MON2, MORF4L1, MOSPD3, MPC1, MPG, MPL, MPO, MPPE1, MPV17, MROH1, MRPL22, MRPS24, MRPS27, MRPS30, MRTO4, MSH2, MSH3, MSH6, MSMO1,
MSN, MT-ND3, MT-ND4, MT1X, MTCH2, MTFMT, MTG2, MTHFR, MTHFSD, MTM1, MTMR1, MTMR14, MTMR6, MTOR, MTPAP, MTR, MTREX, MTX1, MVD, MVK, MYADM, MYCBP2, MYH1, MYH11, MYH9,
MYO18A, MYO1E, MYO1F, MYO1G, MYO3A, MYT1L, NAA15, NAA16, NAA25, NAA35, NAAA, NADSYN1, NAE1, NALCN, NAPA, NAPRT, NARS1, NARS2, NAT1, NAT10, NBAS, NBEAL2, NCAM2, NCAPD2, NCAPD3,
NCAPG, NCAPG2, NCBP1, NCDN, NCF1B, NCF4, NCKAP1L, NCKIPSD, NCLN, NDC1, NDUFA11, NDUFA6, NDUFA9, NDUFB2, NDUFB3, NDUFB5, NDUFS2, NDUFS7, NEB, NEK6, NEK9, NELFB, NELFCD, NEMF, NFATC1,
NFE2, NFE2L2, NGLY1, NIF3L1, NIPSNAP3A, NIPSNAP3B, NLN, NME3, NMRAL1, NMT1, NMT2, NNT, NOCT, NOXO1, NPEPPS, NRDC, NRDE2, NRGN, NRK, NSF, NSMAF, NSMCE1, NSUN4, NT5DC2, NUB1,
NUDCD1, NUDT16L1, NUDT3, NUDT7, NUP107, NUP155, NUP160, NUP188, NUP205, NUP210, NUP85, NUP93, OGFOD2, OMA1, ORC3, ORC4, ORMDL3, OSBP, OSBP2, OSBPL1A, OSGEP, OTUB1, OTULINL, P2RX7, PAEP,
PAN2, PANK2, PAPOLA, PARP1, PARP2, PARVG, PBRM1, PCID2, PCIF1, PCTP, PCYOX1L, PDCD10, PDCD11, PDE3B, PDPK1, PDS5A, PDS5B, PECAM1, PFKFB4, PFKL, PGAP4, PGD, PGGT1B, PGM1, PGM2,
PGPEP1, PHB2, PHF19, PHKA2, PHKB, PHKG2, PI4K2B, PI4KA, PI4KAP2, PI4KB, PIAS4, PICK1, PIGG, PIGK, PIGS, PIGT, PIGU, PIK3C3, PIK3CA, PIK3CB, PIK3CD, PIK3CG, PIK3R1, PIK3R4, PIKFYVE,
PIP4K2A, PIP4K2B, PIP5K1A, PITPNC1, PKD1, PKN1, PLCB2, PLCG2, PLD4, PLEK, PLK1, PLP2, PLPPR3, PLXNA4, PMAIP1, PMP2, PNKD, PNO1, PNP, POC1B, POC5, POGLUT1, POLA1, POLD1, POLE,
POLG, POLM, POLR1A, POLR2A, POLR2B, POLR3A, POLR3B, POLR3C, POLR3E, POT1, PPIP5K1, PPIP5K2, PPP1R21, PPP1R27, PPP1R3G, PPP2R2D, PPP2R5A, PPP2R5D, PPP2R5E, PPP3CA, PPP3CB, PPP6C, PPP6R1, PPWD1, PRAM1,
PREB, PREP, PREPL, PREX1, PRIM1, PRKAA1, PRKACA, PRKACB, PRKAG2, PRKCB, PRKCD, PRKCE, PRKCG, PRKDC, PRKG2, PRMT5, PROX1, PRP4K, PRPF38A, PRPF39, PRPF40A, PRPF8, PRPS1, PRPS2, PRPSAP2,
PRSS56, PRSS57, PRTN3, PSD4, PSMA3, PSMA4, PSMA7, PSMB1, PSMB4, PSMB8, PSMD1, PSMD11, PSMD12, PSMD13, PSMD2, PSMD3, PSMD6, PSMD8, PSME2, PSME4, PSMG2, PSTPIP2, PTCD2, PTCD3, PTGDS,
PTK2B, PTPA, PTPN2, PTPN23, PTPN6, PTPN7, PTPN9, PTPRA, PTPRC, PTPRE, PXK, PYCARD, PYGL, PYROXD1, QARS, QNG1, QSOX1, QTRT2, RAB11B, RAB27A, RAB2A, RAB33A, RAB33B, RAB3A, RAB3C,
RAB3D, RAB3GAP1, RAB3GAP2, RAB44, RAB4B, RAB5B, RAC1, RAD50, RAD9A, RAF1, RAP1GDS1, RAPGEF1, RARS1, RARS2, RASA1, RASA2, RASA3, RASAL3, RASGRP2, RASSF1, RASSF2, RBBP5, RBKS, RBL1, RBM18,
RBPJ, RCE1, RCL1, RDH14, RECQL4, REEP6, RELCH, RETN, RETREG2, RFC3, RFC5, RFK, RGS18, RHEB, RHOG, RHOT1, RILPL2, RIN3, RINT1, RMI1, RMND1, RNASE1, RNASE2, RNASE6, RNASEH2B,
RNASEL, RNF123, RNF130, RNF135, RNF139, RNF24, RNF5, RNPEP, RO60, ROCK1, ROGDI, ROR2, RPA1, RPF2, RPL10A, RPL11, RPL13, RPL13A, RPL14, RPL15, RPL17, RPL18, RPL18A, RPL21, RPL22,
RPL26, RPL26L1, RPL27A, RPL28, RPL3, RPL34, RPL35A, RPL36A, RPL37A, RPL5, RPL6, RPL7, RPL7A, RPLP0, RPN2, RPP40, RPS10, RPS11, RPS13, RPS15A, RPS16, RPS18, RPS2, RPS23, RPS26,
RPS3, RPS3A, RPS4X, RPS4Y1, RPS6KA1, RPS6KA2, RPS6KA3, RPS6KA5, RPS6KA6, RPS6KB1, RPS6KB2, RPS7, RPS8, RPS9, RPUSD4, RRAGA, RRAGB, RRM1, RRM2, RTTN, RUFY1, RUVBL2, RXRB, SACM1L, SACS,
SAMHD1, SAMM50, SAR1A, SARS1, SATB1, SBF2, SBNO1, SC5D, SCCPDH, SCFD2, SCYL1, SEC11C, SEC14L1, SEC22A, SEC23B, SEC24C, SEL1L3, SEMA4A, SEMA4D, SENP1, SEPSECS, SEPTIN6, SERPINB1, SERPINB10, SERPINB8,
SETD3, SF3B1, SF3B3, SHPK, SIGLEC6, SIGMAR1, SIN3A, SIPA1, SIRAL2, SIX5, SKAP2, SKIC2, SKIC3, SLC15A4, SLC17A5, SLC1A4, SLC25A1, SLC25A14, SLC25A19, SLC25A35, SLC25A40, SLC27A2, SLC29A2, SLC2A5, SLC30A7,
SLC35A1, SLC38A12, SLC43A3, SLC46A3, SLC60A2, SLC66A2, SLFN11, SLX4IP, SMARCA2, SMARCA5, SMARCD2, SMC1A, SMC1B, SMC2, SMC3, SMC4, SMC5, SMC6, SMCHD1, SMG1, SMG5, SMG7, SMPD4, SMU1, SMURF2,
SMYD3, SNAP91, SNAPC4, SND1, SNF8, SNRNP200, SNRPD1, SNTB1, SNX1, SNX10, SNX17, SNX2, SNX27, SNX5, SPG11, SPG21, SPI1, SPN, SPTLC1, SRBD1, SRCAP, SRGN, SRP14, SRP54, SRP68,
SRP72, SSRP1, ST8SIA4, STAG1, STAG2, STAT1, STAT2, STAT5A, STAT6, STK10, STK11, STK32C, STK4, STRIP1, STT3A, STX18, STX3, STX4, STXBP2, STXBP3, STYXL2, SUN2, SUPT16H, SUPV3L1, SUZ12,
SWAP70, SYK, SYMPK, SYNE1, SYNE3, SYNGR1, SYNGR2, SYTL5, SYVN1, TAF2, TALDO1, TAOK1, TAOK3, TAP1, TAPT1, TARBP1, TARS1, TARS2, TARS3, TASOR, TBC1D1, TBC1D10B, TBC1D13, TBC1D17, TBC1D22A,
TBC1D24, TBC1D2B, TBC1D5, TBC1D9, TBC1D9B, TBCD, TBK1, TCEANC2, TCIRG1, TDP1, TDRD7, TECPR2, TEFM, TELO2, TENT5A, TEX264, TFR2, TFRC, TGFBR1, TGFBRAP1, TGS1, THG1L, THOC2, THOC5, THOP1,
THUMPD1, THUMPD3, TIAM1, TIFA, TIMELESS, TIMM21, TIMMDC1, TK2, TKFC, TKT, TLCD1, TLK1, TLK2, TLN1, TLN2, TLR2, TM7SF2, TM9SF4, TMCO6, TMED2, TMEFF1, TMEM147, TMEM161A, TMEM192, TMEM205,
TMEM258, TMEM259, TMEM38B, TMEM65, TMEM68, TMEM70, TMEM97, TMOD2, TMPPE, TMT1B, TNFAIP8, TNIP3, TNPO1, TNPO3, TOMM40L, TONSL, TOP2B, TOP3B, TOR1A, TOR2A, TOR4A, TP53RK, TPK1, TPP2, TPRKB,
TPSAB1, TRAF3IP3, TRAPPC1, TRAPPC11, TRAPPC12, TRAPPC2, TRAPPC3, TRAPPC4, TRAPPC5, TRAPPC6A, TRAPPC8, TRIM13, TRIM14, TRIM22, TRIM38, TRIM41, TRMO, TRMT1L, TRPC4, TRPM2, TRRAP, TSC2, TSN, TSNAX, TSPO,
TST, TTC21B, TTC27, TTC39C, TTF2, TTI1, TTI2, TTL, TTLL12, TUBA1B, TUBGCP2, TUBGCP3, TXNL4A, TYMP, TYROBP, TYW1, U2SURP, UBA1, UBA2, UBA7, UBAC2, UBE2E1, UBE2Q1, UBE3A, UBE4A,
UBE4B, UBLCP1, UBR1, UBR2, UBR4, UFC1, UFL1, UGGT1, UMPS, UNC13D, UNC45A, UNC5C, UPF2, UQCRQ, URB2, URM1, USO1, USP13, USP14, USP22, USP24, USP25, USP34, USP39, USP4,
USP40, USP47, USP48, USP7, USP8, USP9X, UTP6, UVRAG, VAC14, VAMP7, VAMP8, VARS1, VARS2, VAT1, VAT1L, VAV1, VAV2, VCPIP1, VIPAS39, VKORC1, VMA12, VPS11, VPS13C, VPS16, VPS18,
VPS25, VPS26B, VPS33A, VPS33B, VPS35, VPS35L, VPS36, VPS39, VPS41, VPS51, VPS53, VPS8, VRK1, VRK3, WAPL, WASHC4, WASHC5, WDFY1, WDFY2, WDFY4, WDR24, WDR4, WDR41, WDR6, WDR7,
WDR75, WDR82, WDTC1, WEE1, WIPI2, XAB2, XPC, XPO1, XPO4, XPO5, XPO6, XPO7, XPOT, XRCC5, XRCC6, YKT6, YTHDC2, YTHDF3, ZBTB24, ZC3H7B, ZCCHC2, ZCCHC3, ZDHHC2, ZDHHC20, ZFYVE26,
ZGRF1, ZKSCAN8, ZMIZ1, ZNF407, ZNF418, ZNF512, ZNF516, ZNF521, ZNF594, ZW10, ZWILCH

Set: MONOMAC1 HAEMATOPOIETIC AND LYMPHOID TISSUE TenPx23
